Sleep disturbances
Homo sapiens, Enrichr library DisGeNET

Set type: genes associated with a disease
Resource: https://www.disgenet.org

Genes (100):
NDST1, PER3, DCTN1, PROKR2, HGSNAT, HCRT, MFSD8, SNCAIP, LY6E, SLC18A2, ATXN3, TNXB, FKBP4, TPTEP2-CSNK1E, PROP1, IL6, ATXN2, IDUA, TSHB, EHMT1, CSNK1E, SEPSECS, APOE, MTNR1B, FMR1,
CSF2, FLII, BMAL1, TIMELESS, SLC6A5, SGSH, NSDHL, KMT2A, SMC3, PROK2, NR4A2, HESX1, BSCL2, LRRK2, POU1F1, HRH3, OPN4, PER2, HDAC8, CACNA1C, RAI1, KAT5, KCNJ11, SMC1A, LIAS,
SLC9A6, GPHN, SLITRK1, DDC, REM1, ASPA, RAD21, PAX6, NIPBL, MAOA, HLA-DQB1, MBD5, THRB, ABCB1, PRNP, FKBP5, MT2A, LHX3, GNAO1, CDKL5, CLOCK, LEP, IQSEC2, MECP2, DHX30,
DEAF1, GNS, CRH, SNORD116@, GLRB, GLRA1, TFAP2B, SETD5, SNCA, AHR, SIN3A, EML1, THRA, SPR, HCRTR2, TRHR, IL1B, SLC6A4, TSHR, NAGLU, HLA-DQB2, LAMC2, PPT1, LHX4, GCH1
